# Complement Component 4, Partial Deficiency Of

Organism: Homo sapiens
Source: Rat Genome Database disease ontology annotations
Evidence codes: EXP inferred from experiment; IAGP association of genotype and phenotype

Genes annotated directly (1):
- SERPING1 (serpin family G member 1): EXP from CTD; IAGP from OMIM; IAGP from ClinVar PMID:28492532

Identifier: DOID:9002625
Synonyms: partial deficiency of complement component 4 due to dysfunctional c1 inhibitor
Parent terms: is a complement deficiency
